# pyroptotic cell death

Organism: Macaca mulatta
Source: Gene Ontology annotations
Aspect: biological process
Evidence codes: IBA biological aspect of ancestor; IEA electronic annotation

A inflammatory cell death process associated with the generation of pyrogenic mediators that result from the activation of gasdermins.

Genes annotated directly (3):
- GSDME (gasdermin E): involved in, IBA
- GSDMD (gasdermin D): involved in, IEA
- NINJ1 (ninjurin 1): involved in, IBA; IEA

Further genes annotated to more specific terms (1):
GZMA

Identifier: GO:0141201
Parent terms: is a programmed cell death; is a pyroptotic inflammatory response
Child terms with annotated genes: cytotoxic T cell pyroptotic cell death (1)
